# Epidermolysis Bullosa, Lethal Acantholytic

Organism: Rattus norvegicus
Source: Rat Genome Database disease ontology annotations
Evidence codes: ISO sequence orthology

Genes annotated directly (1):
- Dsp (desmoplakin): ISO from CTD; ISO from OMIM; ISO from ClinVar PMID:11063735

Identifier: DOID:9002630
Synonyms: EBLA; LAEB
Parent terms: is a epidermolysis bullosa
